autosomal recessive cutis laxa type IIC
Xenopus tropicalis, Alliance of Genome Resources disease annotations

An autosomal recessive cutis laxa type II classic type characterized by cardiovascular involvement that has material basis in homozygous mutation in the ATP6V1E1 gene on chromosome 22q11.

Identifier: DOID:0070140
Synonyms: ARCL2C; AUTOSOMAL RECESSIVE CUTIS LAXA TYPE 2C
Parent terms: is a autosomal recessive cutis laxa type II classic type
Evidence codes: IEA electronic annotation

Associated genes (1):
- atp6v1e1 (ATPase, H+ transporting, lysosomal 31kDa, V1 subunit E1): implicated via orthology, IEA based on ATP6V1E1 (Hsa)
